Organism: Candida albicans SC5314
Source: Gene Ontology annotations
Aspect: biological process
Evidence codes: IBA biological aspect of ancestor; IEA electronic annotation; IMP mutant phenotype

Genes annotated directly (3):
- PUT2 (1-pyrroline-5-carboxylate dehydrogenase): involved in, IBA
- ARG83 (Arg83p): acts upstream of or within, IMP PMID:20041210
- PUT1 (proline dehydrogenase): acts upstream of or within, IMP PMID:37917600; IEA | involved in, IBA

GO term: L-proline catabolic process
The chemical reactions and pathways resulting in the breakdown of L-proline.
Identifier: GO:0006562
Synonyms: proline breakdown; proline catabolism; proline degradation
Parent terms: is a L-proline metabolic process; is a amino acid catabolic process; is a proteinogenic amino acid catabolic process
